# somitogenesis (GO:0001756)

Organism: Rattus norvegicus
Source: miEAA, GO Annotations indirect mature

microRNAs (13):
rno-miR-192-5p, rno-miR-200c-3p, rno-miR-30b-5p, rno-miR-9a-5p, rno-miR-200b-3p, rno-miR-30c-5p, rno-miR-34a-5p, rno-miR-141-3p, rno-miR-215, rno-miR-30a-5p, rno-miR-181a-5p, rno-miR-200a-3p, rno-miR-429
